GO term: virion binding
Species: Arabidopsis thaliana
Database: Gene Ontology annotations
Description: Binding to a virion, either by binding to components of the capsid or the viral envelope.
Identifier: GO:0046790
Parent terms: is a protein binding
Aspect: molecular function
Evidence codes: IPI physical interaction

Genes annotated directly (1):
- THH1 (tobamovirus multiplication-like protein (DUF1084)): enables, IPI with UniProtKB:P03576 PMID:11836427
